microRNA set: protein-chromophore linkage
Species: Mus musculus
Database: miEAA, miRPathDB GO Biological process mature

microRNAs (9):
- mmu-miR-7650-3p
- mmu-miR-3079-5p
- mmu-miR-466f-5p
- mmu-miR-301a-3p
- mmu-miR-1224-5p
- mmu-miR-130a-3p
- mmu-miR-130b-3p
- mmu-miR-1191b-3p
- mmu-miR-34b-3p
